GO term: acetyl-CoA C-acetyltransferase activity
Species: Escherichia coli K-12
Database: Gene Ontology annotations
Description: Catalysis of the reaction: 2 acetyl-CoA = CoA + acetoacetyl-CoA.
Identifier: GO:0003985
Parent terms: is a acetyl-CoA C-acyltransferase activity; is a C-acetyltransferase activity
Aspect: molecular function
Evidence codes: IBA biological aspect of ancestor; IDA direct assay; IEA electronic annotation

Genes annotated directly (4):
- atoB (acetyl-CoA acetyltransferase): enables, IDA PMID:9904; IEA; IBA
- fadI (3-ketoacyl-CoA thiolase FadI): enables, IBA
- leuA (2-isopropylmalate synthase): enables, IEA
- yqeF (putative acyltransferase): enables, IEA; IBA
